# FOXA3 (forkhead box A3)

Organism: Homo sapiens
Source: ChEA3 tissue library, circulatory
Content: genes co-expressed with the factor in samples of this tissue

Co-expressed genes (300):
BTC GDF15 SQSTM1 SLC12A7 CCNB3 NHLH1 OR7E115P HELZ2 CDC42EP1 TRIM14 ACR USP18 H1-0 SLC8A2 SMTNL1 CMPK2 SRMS USP36 MC5R ISG15 NLGN3 MX1 RSAD2 OAS3 IFI6
EPHA2 RIGI IFIT3 TEKT1 HERC6 MIA-RAB4B IFIH1 SNAPC1 FBXO39 TMIE IFIT1 OASL TDRD7 RP4-641G12.3 IRF7 HERC5 UNC5CL OAS1 HSD3B2 OAS2 NXF5 TWNK MAJIN ATXN1L TECTA
CMTR1 AMH NLRP9 ATP2B3 SHISA5 PTBP1 BNIP5 FAM194C KCNG3 PNPT1 STX1A ETV7 SP110 DCLRE1CP1 SHFL IFIT5 RPS20P23 SMIM23 RRH VWA3A DASS-161H22.6 ABCB11 FUT7 AOC2 CEACAM20
NOP14 EPSTI1 PARP10 ARL14 RP11-476C8.2 TRPM1 C16orf96 PATL1 TRIM25 ADAR LLNLR-304A6.2 DDX60L GMEB2 SLC5A11 STRN4 NEURL3 ZNFX1 NPBWR1 SAP130 IFITM1 GNAT1 SUPT6H MX2 CYP1A1 BCAN
DTX3L RTP4 AP3D1 OR2K2 RP5-1055C14.6 EPHA8 XPO5 PISD GPATCH1 CLASRP LRIT3 SLC25A28 DHX58 RP1-102E24.6 GJB4 KCMF1 PYY2 TAP2 ERN1 PARP12 LY6G6C ZNF296 OGFR IFNA20P SH2D4B
DDX60 HSD17B3 ZDHHC11 PTPN1 IFIT2 TIGD4 SP6 GAL3ST1 REPIN1 RP11-2C24.5 AC068134.10 EIF4G1 RRN3 RP11-1319K7.1 RP11-195E2.2 DDX31 GJB5 SUPT5H RP11-1277A3.2 DHX37 C7orf57 FBRS ZRSR2P1 MYD88 AJUBA
ZNF385A GRIK4 ARL14EPL REM2 PARP9 PKN1 RP11-195E2.1 RP11-113K21.3 RNF114 RP11-694I15.7 PRDM10 CD274 GH1 SYCE2 ATF4 ZC3H18 OR10J3 SLC15A3 ZC3H3 ZNF316 CHRFAM7A HSF5 LRSAM1 TLR9 CTRB1
AC017079.3 PML RIPOR1 HPX SPMIP4 UBQLN4 GNG3 PPP1R18 ANO7L1 DENND4B GTPBP1 TRIM26 IL4I1 PPAN-P2RY11 FAM86B2 CLDN6 UNC93B1 IFI27 IFI16 ATE1OSP TTLL6 AMIGO3 RP11-564D11.3 SLC6A13 KCNH3
BRD2 FAM24B GOLGA8H N4BP1 RP11-55J15.2 MATN1 PPP1R15A LRRC59 MTND1P2 EGFL7 ACSM4 CTRB2 COL20A1 SLC10A5 HGFAC FAM86B1 PRSS3P4 ALKBH1 PHF8 ZNF319 BRPF3 RBCK1 LY6E OOSP1 RELA
HSPA9 RP11-6L6.2 DNAJC11 RP11-108F13.2 CAPN15 VPS37C RP11-104H15.12 FCF1P2 PALB2 ULK3 TICAM1 TOP3A PRR22 AC000095.9 SRP68 SEPTIN3 DGCR8 IL15RA RRP1B ATP6V1G2-DDX39B TRIM21 FNDC8 FBXO6 CYP21A1P GABRR2
FOSL1 KLRG2 RP11-466G12.3 ACIN1 ZYX NCOR2 KRT80 MCM3AP HABP2 OR10J7P CNDP2 ASS1P12 TSSK5P OR7E26P PLD6 PLAC8L1 PRSS51 LRPPRC PLSCR1 IFNB1 SAMD9 MARS2 RELB ZNF598 EFCAB8
PALM2AKAP2 ADPRS TAP1 GPN2 PRKD2 GET4 FARSA CUZD1 PPRC1 SMG5 OR10J8P RRP12 RASSF1 RP11-456N14.6 OLIG2 PATZ1 RMC1 ZNF512B SLC35G2 IGLL1 CACTIN GAL3ST2 ARHGAP39 BATF2 OVGP1
